Organism: Homo sapiens
Source: HGNC gene groups

Members (4):
SKIL, SKI, SKOR2, SKOR1

Gene group: SKI transcriptional corepressors
Identifier: HGNC group 748
